ZNF574 (zinc finger protein 574) (part 2 of 3)
Homo sapiens, TFLink, small- and large-scale evidence

Targets, continued:
GRIK4, GRIN2A, GRIP1, GRIPAP1, GRK4, GRK6, GRM2, GRM3, GRM8, GRN, GRPEL1, GRWD1, GSC, GSN, GSPT1, GSPT2, GSTA4, GSTCD, GSTK1, GSTZ1, GSX1, GTF2A1, GTF2A2, GTF2B, GTF2E1,
GTF2F1, GTF2F2, GTF2H2C, GTF2H3, GTF2H4, GTF2H5, GTF2I, GTF3C1, GTF3C2, GTF3C3, GTF3C5, GTF3C6, GTPBP1, GTPBP10, GTPBP2, GTPBP3, GTPBP4, GTPBP8, GUCD1, GUCY1B1, GUF1, GULP1, GUSB, GVQW3, GXYLT1,
GXYLT2, GYS1, GZF1, H1-10, H1-2, H1-3, H2AC11, H2AC12, H2AC21, H2AC25, H2AC6, H2AX, H2AZ1, H2BC11, H2BC12, H2BC18, H2BC4, H2BC5, H3-3A, H4C1, HACD3, HACE1, HACL1, HAGH, HAPLN2,
HAPSTR1, HARBI1, HARS1, HARS2, HASPIN, HAT1, HAUS1, HAUS2, HAUS5, HAUS6, HAX1, HBP1, HCFC1, HCFC1R1, HCFC2, HDAC1, HDAC11, HDAC5, HDAC6, HDAC7, HDAC9, HDDC3, HDGF, HDGFL2, HDHD2,
HDLBP, HEATR1, HEBP2, HECA, HECTD1, HELB, HELLS, HELQ, HELZ, HEMK1, HERC3, HERC4, HERPUD1, HERPUD2, HES4, HES7, HEXA, HEXD, HEXIM2, HEY1, HEYL, HGFAC, HGH1, HGS, HHAT,
HIBADH, HIBCH, HIF1AN, HIGD2B, HIKESHI, HINFP, HINT1, HINT3, HIPK1, HIPK2, HIRA, HIRIP3, HIVEP1, HIVEP3, HJURP, HK1, HLA-A, HLA-C, HLA-DMA, HLA-DPA1, HLA-DPB1, HLA-DQA1, HLA-F, HLCS, HLTF,
HM13, HMBOX1, HMCN1, HMG20A, HMG20B, HMGA1, HMGA2, HMGB1, HMGB2, HMGCL, HMGCR, HMGCS1, HMGXB4, HMMR, HMOX1, HMOX2, HNRNPA0, HNRNPA1, HNRNPA3, HNRNPAB, HNRNPD, HNRNPF, HNRNPH1, HNRNPH2, HNRNPH3,
HNRNPK, HNRNPL, HNRNPLL, HNRNPM, HNRNPU, HNRNPUL1, HOMER1, HOMER2, HOMEZ, HOOK2, HOXA13, HOXA5, HOXB13, HOXB3, HOXB9, HOXC10, HOXC13, HOXC5, HOXD8, HP1BP3, HPF1, HPRT1, HPS3, HPS4, HPS6,
HR, HRCT1, HROB, HS1BP3, HS3ST3B1, HS3ST5, HSBP1, HSCB, HSD11B1L, HSD17B10, HSD17B11, HSD17B14, HSD17B4, HSD17B6, HSD3B7, HSF2, HSF2BP, HSP90AA1, HSP90AB1, HSP90B1, HSPA14, HSPA1A, HSPA1B, HSPA5, HSPA6,
HSPA8, HSPB6, HSPB9, HSPBAP1, HSPBP1, HSPD1, HSPE1, HSPE1-MOB4, HSPG2, HSPH1, HTATSF1, HTD2, HTR3A, HTR5A, HTRA2, HUS1, HYAL3, HYCC2, HYI, HYPK, IAH1, IBA57, IBTK, ICA1L, ICAM4,
ICAM5, ICE1, ICE2, ID1, ID2, ID4, IDE, IDH1, IDH3A, IDH3B, IDH3G, IDNK, IDS, IDUA, IER2, IER3IP1, IER5, IFI27L1, IFI30, IFI6, IFITM2, IFNGR1, IFNLR1, IFRD2, IFT172,
IFT20, IFT22, IFT38, IFT43, IFT46, IFT52, IFT56, IFT70B, IFT80, IFT88, IFTAP, IGBP1, IGF1R, IGFBP5, IGFL4, IGFLR1, IGHMBP2, IGLV1-47, IGSF3, IGSF9, IK, IKBKB, IKBKE, IKBKG, IKZF3,
IKZF4, IKZF5, IL10RA, IL12A, IL12B, IL12RB2, IL17RC, IL18R1, IL1RAP, IL23A, IL34, IL4I1, IL4R, IL5RA, IL6R, ILF3, ILK, IMMT, IMP3, IMP4, IMPA1, IMPA2, IMPACT, IMPDH1, IMPDH2,
IMPG1, INAFM1, INAVA, INCA1, INCENP, ING2, ING3, ING4, ING5, INKA2, INO80, INO80B, INO80B-WBP1, INO80C, INO80E, INPP4B, INPP5A, INPP5B, INPP5E, INPP5F, INPP5J, INPP5K, INSIG2, INSM1, INSR,
INSYN2B, INTS1, INTS10, INTS11, INTS12, INTS13, INTS14, INTS2, INTS3, INTS4, INTS5, INTS6, INTS7, INTS8, INTS9, INVS, IP6K2, IPCEF1, IPO11, IPO4, IPO7, IPO8, IPO9, IPPK, IQCK,
IQGAP2, IQGAP3, IQSEC1, IRAK1BP1, IRAK4, IRF2BP1, IRF3, IRF9, IRGQ, ISG15, ISG20L2, ISL2, ISLR2, IST1, ISY1, ITFG2, ITGA3, ITGA4, ITGA5, ITGA7, ITGA9, ITGAE, ITGAV, ITGB1BP1, ITGB3BP,
ITPA, ITPKC, ITPR1, ITPR2, ITPRIPL2, ITSN1, IVD, IWS1, IZUMO1, IZUMO4, JADE2, JADE3, JAGN1, JAKMIP2, JMJD1C, JMJD4, JMJD8, JOSD1, JOSD2, JRK, JRKL, JTB, JUND, JUP, KANK1,
KANSL1, KANSL2, KANSL3, KAT14, KAT2A, KAT6A, KAT7, KATNA1, KATNAL1, KATNB1, KATNBL1, KATNIP, KAZN, KBTBD4, KBTBD6, KBTBD7, KBTBD8, KCNAB2, KCNC3, KCND1, KCNH1, KCNIP2, KCNJ4, KCNJ6, KCNK1,
KCNK5, KCNK7, KCNN3, KCNS3, KCNT1, KCP, KCTD10, KCTD13, KCTD14, KCTD15, KCTD16, KCTD18, KCTD19, KCTD2, KCTD21, KCTD3, KCTD5, KCTD7, KCTD8, KDELR1, KDELR2, KDM1A, KDM2A, KDM3A, KDM3B,
KDM4A, KDM4B, KDM4C, KDM4D, KDM5A, KDM5B, KDM5C, KDM6A, KDM8, KDSR, KHDC1, KHDC4, KHK, KHNYN, KIAA0040, KIAA0232, KIAA0319, KIAA0319L, KIAA0586, KIAA0825, KIAA1143, KIAA1191, KIAA1586, KIAA1671, KIAA1958,
KIAA2013, KIF11, KIF13B, KIF14, KIF15, KIF18B, KIF1B, KIF1C, KIF20A, KIF20B, KIF21A, KIF22, KIF23, KIF26A, KIF2A, KIF2C, KIF3A, KIF3B, KIF3C, KIF9, KIFAP3, KIFC2, KIFC3, KITLG, KIZ,
KLC1, KLC4, KLF6, KLHDC10, KLHDC2, KLHDC3, KLHDC4, KLHDC8B, KLHDC9, KLHL10, KLHL11, KLHL12, KLHL17, KLHL18, KLHL20, KLHL21, KLHL22, KLHL23, KLHL24, KLHL27, KLHL28, KLHL32, KLHL7, KLHL9, KLK10,
KLLN, KLRC4-KLRK1, KLRK1, KMT2A, KMT2B, KMT2C, KMT2D, KMT5A, KMT5B, KMT5C, KNL1, KNOP1, KNSTRN, KPNA2, KPNA3, KPNA4, KPNA6, KPTN, KRABD2, KRABD5, KRAS, KRIT1, KRR1, KRT18, KRT19,
KRT8, KRT80, KRTCAP2, KRTDAP, KTI12, KXD1, KYAT1, L2HGDH, L3MBTL2, LACTB2, LAMA3, LAMA4, LAMB2, LAMC1, LAMP1, LAMTOR2, LAMTOR3, LAMTOR4, LAMTOR5, LAPTM4A, LARGE1, LARP1, LARP1B, LARP4, LARP6,
LARS1, LARS2, LAS1L, LASP1, LATS2, LBHD1, LBR, LBX1, LCMT1, LCMT2, LCN15, LCN8, LCOR, LCORL, LCP1, LDAF1, LDAH, LDHB, LDLR, LEF1, LEMD1, LEMD2, LEMD3, LENG8, LEO1,
LEPR, LEPROT, LEPROTL1, LETM1, LETM2, LETMD1, LGALS1, LGALS3BP, LGALS8, LGI1, LGI4, LGMN, LGR5, LGR6, LHFPL5, LHPP, LHX1, LHX2, LHX9, LIAS, LIFR, LIG1, LIG3, LIG4, LIMA1,
LIMD2, LIMS1, LIN28B, LIN37, LIN52, LIN54, LIN7B, LIN7C, LIN9, LIPH, LIPT1, LIX1, LLGL1, LLGL2, LLPH, LMAN1, LMAN2, LMAN2L, LMBR1, LMBR1L, LMBRD1, LMBRD2, LMCD1, LMF1, LMF2,
LMNA, LMNB1, LMNB2, LMNTD1, LMO1, LMO7DN, LMTK2, LMTK3, LNP1, LNX2, LOC441493, LOC730098, LONP1, LONP2, LOX, LOXL1, LPAR3, LPCAT3, LPCAT4, LPGAT1, LPIN3, LPXN, LRCH4, LRFN2, LRFN4,
LRGUK, LRIF1, LRIG2, LRP1, LRP10, LRP2BP, LRP3, LRP6, LRPAP1, LRPPRC, LRR1, LRRC1, LRRC14, LRRC17, LRRC20, LRRC23, LRRC27, LRRC28, LRRC36, LRRC37A3, LRRC37B, LRRC40, LRRC46, LRRC47, LRRC49,
LRRC57, LRRC59, LRRC61, LRRC63, LRRC71, LRRC8A, LRRC8D, LRRCC1, LRRD1, LRRFIP2, LRRIQ1, LRRIQ3, LRSAM1, LRTOMT, LRWD1, LSG1, LSM1, LSM10, LSM11, LSM14A, LSM14B, LSM2, LSM4, LSM5, LSM6,
LSM7, LSM8, LSR, LTA4H, LTAP1, LTB4R2, LTBP1, LTBP4, LTN1, LTO1, LTV1, LUC7L, LUC7L2, LUC7L3, LURAP1L, LUZP1, LXN, LY6K, LYAR, LYPD5, LYPLA2, LYRM1, LYRM4, LYRM7, LYSMD1,
LYSMD3, LYST, LZIC, LZTFL1, LZTR1, LZTS2, LZTS3, MACO1, MACROD1, MAD1L1, MAD2L1BP, MADCAM1, MADD, MAF1, MAFA, MAFB, MAGED1, MAGI3, MAGOH, MAGOHB, MAIP1, MAK16, MALSU1, MAML3, MAMSTR,
MAN1B1, MAN2A2, MAN2B1, MAN2C1, MANBAL, MANF, MANSC1, MAP1B, MAP1LC3B, MAP2, MAP2K1, MAP2K2, MAP2K5, MAP2K6, MAP2K7, MAP3K10, MAP3K11, MAP3K12, MAP3K13, MAP3K3, MAP3K5, MAP3K6, MAP3K7, MAP3K9, MAP4,
MAP4K1, MAP4K2, MAP4K3, MAP4K5, MAP7, MAPDA, MAPK14, MAPK1IP1L, MAPK3, MAPK4, MAPK7, MAPKAP1, MAPKAPK3, MAPKAPK5, MAPKBP1, MAPT, MARCHF3, MARCHF5, MARCHF6, MARCHF7, MARCHF8, MARF1, MARK3, MARK4, MARS1,
MARS2, MARVELD2, MASP2, MAST2, MASTL, MAT1A, MAT2A, MATCAP2, MATN1, MATR3, MAU2, MAX, MAZ, MBD1, MBD2, MBD3, MBD3L1, MBD5, MBD6, MBIP, MBNL1, MBNL3, MBP, MBTD1, MBTPS1,
MBTPS2, MC1R, MCAM, MCAT, MCC, MCCC2, MCEE, MCF2L, MCFD2, MCL1, MCM10, MCM2, MCM3, MCM3AP, MCM4, MCM5, MCM7, MCM8, MCM9, MCMBP, MCOLN1, MCPH1, MCRIP1, MCRIP2, MCRS1,
MCTS1, MCU, MCUB, MDC1, MDGA1, MDH1, MDH1B, MDH2, MDM2, MDM4, MDN1, MDP1, ME2, MEA1, MECR, MED10, MED11, MED12L, MED13, MED14, MED15, MED16, MED17, MED18, MED19,
MED20, MED21, MED22, MED23, MED25, MED26, MED27, MED28, MED30, MED31, MED4, MED6, MED8, MED9, MEF2A, MEF2B, MEF2C, MEF2D, MEGF10, MEGF8, MEIOC, MEIS1, MEIS2, MEIS3, MELK,
MEMO1, MEN1, MESD, MEST, METAP1, METAP1D, METAP2, METTL1, METTL13, METTL14, METTL15, METTL16, METTL17, METTL18, METTL21A, METTL25, METTL25B, METTL27, METTL2A, METTL2B, METTL3, METTL4, METTL5, METTL8, METTL9,
MEX3A, MEX3C, MFAP1, MFAP3, MFF, MFGE8, MFN1, MFNG, MFSD1, MFSD11, MFSD6, MGA, MGAT2, MGAT3, MGAT4B, MGME1, MGMT, MGRN1, MGST2, MGST3, MIA2, MIA3, MIB1, MIB2, MICALL1,
MICB, MICOS10, MICOS10-NBL1, MICOS13, MICU1, MICU2, MIDEAS, MIEF1, MIEF2, MIEN1, MIF, MIGA1, MIMS1, MINDY1, MINDY3, MINPP1, MIPEP, MIPOL1, MIR9-1HG, MIS12, MIS18A, MIS18BP1, MISFA, MITD1, MITF,
MIX23, MKI67, MKKS, MKRN1, MKRN2, MKRN3, MKS1, MLEC, MLF2, MLH1, MLLT1, MLLT6, MLXIP, MMACHC, MMADHC, MMS22L, MMUT, MNAT1, MND1, MNT, MNX1, MOB1B, MOB3A, MOB4, MOGS,
MOK, MON1A, MON2, MORC3, MORC4, MORF4L1, MORF4L2, MORN1, MORN2, MORN4, MOSPD1, MOSPD3, MPC1, MPC2, MPHOSPH10, MPHOSPH9, MPI, MPLKIP, MPND, MPP1, MPPE1, MPV17, MPV17L2, MPZL2, MPZL3,
MR1, MRC2, MRFAP1L1, MRI1, MRM1, MRM3, MRNIP, MRO, MROH8, MRPL1, MRPL10, MRPL11, MRPL12, MRPL13, MRPL15, MRPL16, MRPL17, MRPL18, MRPL19, MRPL2, MRPL20, MRPL21, MRPL22, MRPL24, MRPL27,
MRPL28, MRPL3, MRPL30, MRPL32, MRPL33, MRPL35, MRPL36, MRPL37, MRPL38, MRPL39, MRPL4, MRPL40, MRPL41, MRPL42, MRPL43, MRPL44, MRPL46, MRPL47, MRPL48, MRPL49, MRPL50, MRPL51, MRPL52, MRPL54, MRPL55,
MRPL57, MRPL58, MRPL9, MRPS10, MRPS11, MRPS14, MRPS15, MRPS16, MRPS18A, MRPS18C, MRPS2, MRPS21, MRPS22, MRPS23, MRPS24, MRPS25, MRPS26, MRPS27, MRPS28, MRPS30, MRPS31, MRPS33, MRPS34, MRPS35, MRPS5,
MRPS6, MRPS7, MRTFA, MRTFB, MRTO4, MS4A8, MSANTD2, MSANTD4, MSL2, MSL3, MSMO1, MSMP, MSRB3, MST1, MSTO1, MT-ND1, MTA1, MTA2, MTAP, MTBP, MTCL3, MTDH, MTERF1, MTERF2, MTERF4,
MTF1, MTF2, MTFR1, MTFR1L, MTG1, MTG2, MTHFD1L, MTHFD2, MTHFD2L, MTHFR, MTHFS, MTIF2, MTIF3, MTLN, MTM1, MTMR10, MTMR12, MTMR14, MTMR2, MTMR4, MTMR7, MTMR9, MTO1, MTOR, MTPAP,
MTPN, MTR, MTRES1, MTREX, MTRF1, MTRF1L, MTTP, MTX1, MTX2, MUL1, MUS81, MVB12A, MVD, MX1, MXD3, MXI1, MXRA7, MYBBP1A, MYBL1, MYC, MYCBP, MYCBP2, MYDGF, MYG1, MYH9,
MYL12A, MYL12B, MYL5, MYL6, MYL6B, MYLIP, MYNN, MYO15B, MYO19, MYO1A, MYO1E, MYO1H, MYO5C, MYO9A, MYOF, MYOM1, MYOM3, MYORG, MYSM1, MZB1, MZF1, MZT1, MZT2B, N4BP2L1, N4BP2L2,
N4BP3, NAA10, NAA15, NAA16, NAA20, NAA25, NAA40, NAA50, NAA60, NAA80, NAAA, NAALADL2, NAB2, NABP2, NACA, NACC1, NADK2, NAE1, NAF1, NAGA, NAGPA, NALCN, NANP, NANS, NAPA,
NAPB, NAPEPLD, NAPG, NARS1, NASP, NAT1, NAT10, NAT9, NAV2, NAXD, NBAS, NBDY, NBEA, NBEAL1, NBEAL2, NBN, NBPF11, NBPF12, NBR1, NCAM1, NCAPD2, NCAPD3, NCAPG, NCAPG2, NCAPH2,
NCBP1, NCBP2, NCBP2AS2, NCBP2L, NCBP3, NCDN, NCEH1, NCLN, NCOA2, NCOA3, NCOA4, NCOA5, NCOA7, NCOR1, NCOR2, NCSTN, NDC1, NDC80, NDE1, NDEL1, NDFIP1, NDFIP2, NDOR1, NDRG3, NDST2,
NDST4, NDUFA10, NDUFA11, NDUFA12, NDUFA13, NDUFA2, NDUFA6, NDUFA7, NDUFA9, NDUFAB1, NDUFAF1, NDUFAF2, NDUFAF3, NDUFAF4, NDUFAF5, NDUFAF6, NDUFAF7, NDUFB10, NDUFB11, NDUFB3, NDUFB5, NDUFB6, NDUFB7, NDUFB8, NDUFB9,
NDUFC1, NDUFC2, NDUFC2-KCTD14, NDUFS2, NDUFS3, NDUFS4, NDUFS5, NDUFS6, NDUFS7, NDUFV1, NDUFV3, NECAP1, NECAP2, NECTIN2, NEDD1, NEDD4, NEDD8, NEGR1, NEIL1, NEIL3, NEK1, NEK11, NEK2, NEK4, NEK5,
NEK7, NEK8, NEK9, NELFB, NELFE, NELL2, NEMF, NEMP1, NEMP2, NES, NEU1, NEU3, NEURL2, NEURL4, NEXN, NF1, NFATC2IP, NFATC4, NFE2L1, NFE2L2, NFIA, NFIB, NFKB2, NFKBIA, NFKBIB,
NFKBID, NFKBIL1, NFKBIZ, NFS1, NFU1, NFX1, NFXL1, NFYA, NFYB, NFYC, NGLY1, NGRN, NHEJ1, NHLRC3, NHP2, NHSL1, NIBAN3, NICN1, NIF3L1, NIP7, NIPAL1, NIPBL, NISCH, NIT1, NKAIN1,
NKAIN4, NKAP, NKAPD1, NKIRAS1, NKIRAS2, NKRF, NKX2-1, NKX2-2, NKX6-1, NLE1, NLGN1, NLGN2, NLK, NLN, NLRP14, NME1, NME2, NME5, NME6, NME7, NMNAT1, NMRAL1, NMRK1, NMT1, NNT,
NOB1, NOC2L, NOC3L, NOC4L, NOL10, NOL11, NOL12, NOL3, NOL4, NOL6, NOL7, NOL8, NOL9, NOLC1, NOM1, NOMO1, NOMO2, NOMO3, NOP10, NOP14, NOP16, NOP53, NOP58, NOP9, NOPCHAP1,
NOS3, NOSIP, NOTCH1, NOTUM, NOXA1, NOXO1, NPAS3, NPAT, NPDC1, NPHP4, NPHS1, NPIPB2, NPL, NPLOC4, NPPC, NPR3, NPRL3, NPTN, NPTX1, NPTX2, NPW, NR1D1, NR1D2, NR1H2, NR1H3,
NR2C1, NR2C2, NR2C2AP, NR2F1, NR2F2, NR3C1, NR6A1, NRAS, NRBF2, NRDC, NRDE2, NREP, NRF1, NRG4, NRIP1, NRIP2, NRM, NRN1, NRP2, NSA2, NSFL1C, NSG1, NSG2, NSL1, NSMCE1,
NSMCE2, NSMCE3, NSMCE4A, NSRP1, NSUN2, NSUN3, NSUN4, NSUN5, NSUN6, NT5C, NT5C2, NT5C3B, NT5DC3, NTAN1, NTHL1, NTMT1, NTRK2, NUB1, NUBP1, NUBP2, NUBPL, NUCB1, NUCB2, NUCKS1, NUCLEOLIN,
NUDC, NUDCD1, NUDCD2, NUDCD3, NUDT12, NUDT13, NUDT15, NUDT17, NUDT19, NUDT21, NUDT22, NUDT5, NUDT9, NUF2, NUFIP1, NUFIP2, NUMA1, NUP107, NUP153, NUP155, NUP160, NUP188, NUP205, NUP214, NUP35,
NUP37, NUP42, NUP43, NUP54, NUP58, NUP62, NUP88, NUP98, NUS1, NUSAP1, NUTM1, NVL, NXF1, NXN, NXT1, NXT2, NYAP1, OARD1, OAT, OAZ2, OAZ3, OBI1, OCEL1, OCLN, OCRL,
ODAD3, ODF2L, ODR4, OFD1, OGA, OGDH, OGFOD1, OGFOD2, OGFOD3, OGG1, OGT, OIP5, OLFML2B, OLIG2, OMA1, OPA1, OPHN1, OPN3, OPTN, ORC2, ORC3, ORC4, ORC5, ORMDL1, ORMDL3,
OS9, OSBPL11, OSBPL1A, OSBPL2, OSBPL7, OSBPL8, OSCP1, OSER1, OSGEP, OSGEPL1, OSGIN1, OSR2, OST4, OSTC, OSTM1, OTUB1, OTUB2, OTUD3, OTUD4, OTUD5, OTUD6B, OTUD7B, OTULIN, OTX1, OVCA2,
OXA1L, OXCT1, OXLD1, OXNAD1, OXR1, OXSM, OXSR1, P2RX2, P2RX4, P2RX5, P2RX6, P2RY2, P3H3, P3H4, P4HA1, P4HB, PA2G4, PAAF1, PAAT, PABIR1, PABIR3, PABPC1, PABPC4, PABPN1, PACC1,
PACRG, PACRGL, PACS1, PACSIN2, PAFAH1B3, PAFAH2, PAGR1, PAIP1, PAIP2B, PAK1, PAK2, PALB2, PALM2AKAP2, PALM3, PALMD, PAM, PAMR1, PAN2, PANK1, PANK2, PANK3, PANK4, PANO1, PANX1, PAPOLA,
PAPOLG, PAQR3, PAQR4, PARD3B, PARD6A, PARL, PARN, PARP12, PARP14, PARP16, PARP2, PARP3, PARP4, PARP6, PARPBP, PARS2, PASK, PATZ1, PAX2, PAXBP1, PAXX, PBDC1, PBK, PBLD, PBRM1,
PBX1, PBX3, PCBD1, PCBD2, PCBP2, PCBP4, PCCA, PCDH1, PCDH15, PCDH9, PCDHAC1, PCDHB14, PCDHGA7, PCDHGB1, PCDHGB5, PCDHGC3, PCED1A, PCGF6, PCID2, PCIF1, PCK2, PCLAF, PCM1, PCMTD2, PCNA,
PCNP, PCNT, PCNX3, PCNX4, PCOLCE, PCSK5, PCSK6, PCSK7, PCTP, PCYT1A, PDAP1, PDCD10, PDCD11, PDCD2, PDCD5, PDCD6, PDCD6IP, PDCD7, PDCL, PDCL3, PDE11A, PDE12, PDE2A, PDE4A, PDE4D,
PDE5A, PDE6D, PDE7A, PDE8A, PDF, PDGFB, PDHA1, PDHB, PDIA3, PDIA5, PDIK1L, PDK2, PDK3, PDK4, PDLIM1, PDLIM5, PDRG1, PDS5A, PDSS1, PDSS2, PDXDC1, PDXK, PDZD2, PDZD7, PEAK1,
PEBP1, PEBP4, PECR, PEF1, PELI1, PELP1, PEMT, PEPD, PER1, PES1, PET100, PET117, PEX1, PEX10, PEX11A, PEX11B, PEX12, PEX13, PEX14, PEX16, PEX19, PEX2, PEX26, PEX3, PEX39,
PEX5, PEX6, PEX7, PFDN2, PFDN5, PFKFB2, PFKFB3, PFKL, PFKM, PGAM5, PGAP1, PGAP2, PGAP3, PGAP4, PGBD1, PGBD2, PGBD4, PGBD5, PGCKA1, PGD, PGF, PGGT1B, PGK1, PGLS, PGM1,
PGM2, PGM2L1, PGP, PGRMC1, PGS1, PHACTR3, PHACTR4, PHAX, PHB1, PHB2, PHF1, PHF12, PHF13, PHF20, PHF21A, PHF23, PHF6, PHF7, PHIP, PHKA2, PHKG2, PHLDA1, PHLDA3, PHLDB3, PHLPP1,
PHOSPHO1, PHOSPHO2, PHPT1, PHRF1, PHTF2, PHYH, PHYHIP, PI4K2A, PI4KA, PI4KB, PIAS1, PIAS3, PIBF1, PICK1, PIERCE1, PIERCE2, PIF1, PIGB, PIGBOS1, PIGC, PIGG, PIGH, PIGK, PIGL, PIGM,
PIGO, PIGU, PIGW, PIH1D1, PIH1D2, PIK3C3, PIK3CA, PIK3IP1, PIK3R1, PIK3R2, PIKFYVE, PIM1, PIM3, PIMREG, PIN4, PINX1, PIP4K2B, PIP4K2C, PIP4P1, PIP4P2, PIP5KL1, PIPOX, PITHD1, PITPNM2, PITX2,
PIWIL4, PJA2, PJVK, PKD2L2, PKN1, PKN3, PKNOX1, PLA2G4C, PLA2G6, PLAA, PLAC8, PLAC9, PLAGL2, PLAT, PLAUR, PLCB4, PLCD1, PLCG2, PLCXD1, PLCXD2, PLD1, PLD3, PLEKHA1, PLEKHA6, PLEKHA7,
PLEKHA8, PLEKHB2, PLEKHF2, PLEKHG2, PLEKHG4, PLEKHG4B, PLEKHG5, PLEKHH1, PLEKHJ1, PLEKHM3, PLK1, PLK2, PLK4, PLOD1, PLPBP, PLPP1, PLPP3, PLPP6, PLPP7, PLRG1, PLS1, PLSCR1, PLTP, PLXDC1, PLXNB1,
PLXNB2, PLXNB3, PMEL, PMF1, PML, PMM2, PMP22, PMPCA, PMPCB, PNISR, PNKD, PNKP, PNN, PNO1, PNPLA3, PNPLA6, PNPLA7, PNPLA8, PNPO, PNPT1, PNRC1, PNRC2, POC1A, POC1B, POC1B-GALNT4,
PODXL, POFUT1, POFUT2, POFUT3, POGK, POGLUT1, POGLUT2, POGZ, POLA1, POLD1, POLD3, POLDIP2, POLDIP3, POLE, POLE3, POLE4, POLH, POLI, POLK, POLL, POLM, POLQ, POLR1A, POLR1B, POLR1C,
POLR1D, POLR1E, POLR1F, POLR1G, POLR1H, POLR2A, POLR2B, POLR2C, POLR2E, POLR2F, POLR2G, POLR2H, POLR2J, POLR2J3, POLR2K, POLR2L, POLR2M, POLR3A, POLR3B, POLR3C, POLR3D, POLR3E, POLR3F, POLR3K, POLRMT,
POM121, POM121C, POM121L2, POMGNT1, POMGNT2, POMP, POMT1, POMT2, PON2, POP1, POP4, POR, POT1, POU2F1, POU2F3, POU3F2, POU6F2, PPA1, PPA2, PPARD, PPARG, PPARGC1B, PPCDC, PPEF1, PPFIA3,
PPFIA4, PPFIBP1, PPFIBP2, PPHLN1, PPIA, PPID, PPIE, PPIL2, PPIL3, PPIL4, PPIP5K2, PPM1A, PPM1B, PPM1E, PPM1F, PPM1G, PPM1H, PPM1J, PPM1K, PPOX, PPP1CC, PPP1R11, PPP1R12A, PPP1R12B, PPP1R12C,
PPP1R13B, PPP1R13L, PPP1R14B, PPP1R15A, PPP1R15B, PPP1R16A, PPP1R18, PPP1R21, PPP1R35, PPP1R37, PPP1R3B, PPP1R3D, PPP1R3E, PPP1R3F, PPP1R7, PPP1R8, PPP2CA, PPP2CB, PPP2R3B, PPP2R3C, PPP2R5B, PPP2R5C, PPP3CB, PPP3R1, PPP4C,
PPP4R3B, PPP5D1P, PPP6C, PPP6R1, PPP6R3, PPRC1, PPT1, PPT2, PPWD1, PQBP1, PRADC1, PRAF2, PRC1, PRCC, PRCP, PRDM1, PRDM10, PRDM2, PRDM4, PRDX1, PRDX2, PRDX5, PRDX6, PREB, PRELID1,
PRELID2, PRELID3A, PRELID3B, PREP, PRH1, PRICKLE1, PRICKLE3, PRICKLE4, PRIM1, PRKAA1, PRKAA2, PRKAB1, PRKAB2, PRKACA, PRKACB, PRKAG1, PRKCE, PRKCI, PRKCQ, PRKCSH, PRKD2, PRKDC, PRKN, PRKRA, PRKRIP1,
PRMT2IP, PRMT5, PRMT6, PRMT7, PRMT9, PRNP, PROCA1, PROKR1, PRORP, PROSER1, PROSER3, PROX1, PRP4K, PRPF18, PRPF19, PRPF3, PRPF31, PRPF38B, PRPF4, PRPF40A, PRPF40B, PRPF6, PRPS1, PRPSAP1, PRPSAP2,
PRR11, PRR13, PRR14, PRR14L, PRR3, PRR4, PRRC2A, PRRC2C, PRRG2, PRRT1, PRRT2, PRRT3, PRSS12, PRSS16, PRSS23, PRSS27, PRSS48, PRUNE1, PRUNE2, PRXL2B, PSCA, PSD3, PSEN1, PSENEN, PSG4,
PSIP1, PSMA1, PSMA2, PSMA3, PSMA4, PSMA5, PSMA6, PSMB1, PSMB3, PSMB4, PSMB5, PSMB6, PSMB7, PSMB8, PSMB9, PSMC1, PSMC2, PSMC3IP, PSMC4, PSMC5, PSMD1, PSMD10, PSMD11, PSMD12, PSMD13,
PSMD2, PSMD3, PSMD4, PSMD6, PSMD7, PSMD8, PSME3, PSME4, PSMF1, PSMG1, PSMG2, PSMG3, PSORS1C1, PSORS1C2, PSPH, PSTK, PSTPIP2, PTBP1, PTCD1, PTCD2, PTCD3, PTCH1, PTCH2, PTDSS2, PTEN,
PTGER4, PTGES2, PTGES3, PTGES3L, PTGR1, PTGR2, PTK2B, PTK6, PTK7, PTMA, PTMS, PTOV1, PTP4A1, PTP4A2, PTPA, PTPMT1, PTPN1, PTPN11, PTPN12, PTPN18, PTPN21, PTPN23, PTPN4, PTPN9, PTPRF,
PTPRM, PTPRN, PTRH1, PTRH2, PTRHD1, PTS, PTTG1, PTTG1IP, PUF60, PUM1, PUM3, PURB, PUS1, PUS10, PUS3, PUS7L, PVALB, PWP1, PWWP2A, PWWP3A, PXMP2, PXMP4, PXN, PYCR2, PYGB,
PYGL, PYGO2, PYM1, PYROXD1, PYROXD2, PYURF, QARS1, QNG1, QPCT, QPRT, QRFPR, QRICH1, QRSL1, QSOX1, QTRT1, QTRT2, R3HCC1, R3HCC1L, R3HDM2, RAB11A, RAB11B, RAB11FIP1, RAB12, RAB13, RAB18,
RAB1A, RAB1B, RAB23, RAB24, RAB27A, RAB29, RAB2B, RAB30, RAB32, RAB33B, RAB35, RAB37, RAB3C, RAB3D, RAB3GAP1, RAB3GAP2, RAB40C, RAB4B, RAB5A, RAB5B, RAB5C, RAB5IF, RAB6A, RAB7A, RAB8A,
RAB8B, RABAC1, RABEPK, RABGAP1, RABGAP1L, RABGEF1, RABGGTA, RABL3, RAC1, RACGAP1, RACK1, RAD1, RAD17, RAD18, RAD23A, RAD51, RAD51AP1, RAD51B, RAD51C, RAD51D, RAD52, RAD54L, RAD9A, RAD9B, RAE1,
RAF1, RAG1, RAI1, RAI14, RALA, RALB, RALGAPA1, RALGAPA2, RALGAPB, RALGDS, RALY, RAMAC, RANBP1, RANBP17, RANBP2, RANBP3L, RANBP6, RANBP9, RANGAP1, RANGRF, RAP2A, RAP2B, RAP2C, RAPGEF1, RAPGEF3,
RARA, RARB, RARS1, RARS2, RASA1, RASAL1, RASAL2, RASGRP3, RASGRP4, RASSF1, RASSF2, RASSF9, RAVER1, RB1, RB1CC1, RBAK, RBAK-RBAKDN, RBBP4, RBBP6, RBBP7, RBBP8, RBBP9, RBCK1, RBFOX2, RBKS,
RBL1, RBL2, RBM10, RBM12, RBM14, RBM15B, RBM17, RBM19, RBM22, RBM23, RBM24, RBM25, RBM27, RBM28, RBM3, RBM34, RBM39, RBM4, RBM41, RBM42, RBM43, RBM45, RBM47, RBM48, RBM4B,
RBM5, RBM6, RBM7, RBM8A, RBMS2, RBMX, RBMX2, RBMXL1, RBP1, RBPJ, RBSN, RC3H2, RCAN1, RCAN2, RCC1, RCC1L, RCC2, RCE1, RCHY1, RCN1, RCN2, RCOR1, RCOR3, RDH11, RDH14,
RDM1, RDX, RECQL, RECQL4, REEP3, REEP4, REEP5, REL, RELA, RELB, RELL1, RELT, REPIN1, REPS1, RER1, RERE, RERG, RESF1, RETREG2, RETSAT, REX1BD, REXO1, REXO2, REXO4, REXO5,
RFC1, RFC2, RFC3, RFC5, RFESD, RFFL, RFK, RFX2, RFX5, RFXANK, RGP1, RGS12, RGS14, RGS20, RGS5, RGS7, RGS9, RGS9BP, RHBDF1, RHCE, RHEBL1, RHOBTB2, RHOBTB3, RHOC, RHOF,
RHOG, RHOQ, RHOT1, RHOT2, RHPN2, RIBC1, RIBC2, RIC8A, RIC8B, RICTOR, RIDA, RIF1, RILP, RIMKLB, RIMS2, RING1, RINT1, RIOK2, RIT1, RITA1, RLF, RLIG1, RLIM, RMDN1, RMDN3,
RMI1, RMI2, RMND1, RMND5B, RNASE11, RNASE4, RNASEH1, RNASEH2A, RNASEH2B, RNASEH2C, RNASEK, RNASEK-C17orf49, RND1, RND2, RND3, RNF10, RNF11, RNF113A, RNF115, RNF121, RNF123, RNF130, RNF138, RNF139, RNF14
